Gene set: regulation of fat cell differentiation
Species: Homo sapiens
Database: Harmonizome dataset GO Biological Process Annotations 2015
Description: Any process that modulates the frequency, rate or extent of adipocyte differentiation. (Gene Ontology, GO_0045598)
Link: http://amigo.geneontology.org/amigo/term/GO:0045598
Set type: biological process

Genes (95):
AAMDC ADIG ADIPOQ ADIRF AKT1 ANKRD26 ASXL1 ASXL2 ATAT1 AXIN1 BBS12 BMAL1 BMP2 C1QL4 CARM1 CCDC85B CEBPA CEBPB CMKLR1 CREB1 CREBL2 DACT1 DKKL1 DLK2 DUSP10
E2F1 ENPP1 FNDC5 FOXO1 FRZB GATA2 GATA3 GPER1 HDAC6 HES1 HTR2A HTR2C ID2 ID4 IFT88 IL6 INS INSIG1 JAG1 JDP2 KLF5 LEP LMO3 LPIN1 LRP5
LRP6 MAPK14 MEDAG METRNL MEX3C MMP11 MSX2 NOCT NR1D1 PPARD PPARG PTGS2 RARRES2 RORA RORC SFRP1 SFRP2 SH3PXD2B SIRT1 SIRT2 SNAI2 SOD2 SULT1E1 TAF8 TCF7L2
TGFB1 TGFB1I1 TLCD3B TNF TPH1 TRIB2 TRIB3 WIF1 WNT1 WNT10B WNT3A WNT5A WNT5B WWTR1 XBP1 ZBTB16 ZC3H12A ZFPM1 ZFPM2 ZNF385A
